Organism: Homo sapiens
Source: Harmonizome dataset GO Biological Process Annotations 2023
Set type: biological process
Association: gene-biological process associations from curated gene annotations
Measurement: association by literature curation

Genes (41):
ABCB11 ABCG1 ACADL ACADVL ADIPOQ ADIPOR1 APOE ARL2 ARV1 BCKDK DGKQ EIF6 EP300 EPHX2 FMO5 FOXK1 FOXK2 GCK GNB3 HIF1A JMJD8 MLYCD NCOR2 NR1H4 OGT
PANK2 PDK1 PDK2 PDK3 PDK4 PGAM1 PPARA PRKAG1 PRKAG2 PRKN RORA RORC SIRT1 SLC2A6 TTC39B ZBTB7A

Set: regulation of small molecule metabolic process
Link: http://amigo.geneontology.org/amigo/term/GO_0062012
